Organism: Homo sapiens
Source: Enrichr library Rummagene kinases
Set type: gene sets mined from supplementary tables of open-access papers
Resource: https://rummagene.com/

Genes (132):
- GRB2 (growth factor receptor bound protein 2)
- TTC9 (tetratricopeptide repeat domain 9)
- NR1H2 (nuclear receptor subfamily 1 group H member 2)
- PRKAB1 (protein kinase AMP-activated non-catalytic subunit beta 1)
- CXCL16 (C-X-C motif chemokine ligand 16)
- TYK2 (tyrosine kinase 2)
- SOCS1 (suppressor of cytokine signaling 1)
- PYCARD (PYD and CARD domain containing)
- INPP5K (inositol polyphosphate-5-phosphatase K)
- NCBP2 (nuclear cap binding protein subunit 2)
- LTBP3 (latent transforming growth factor beta binding protein 3)
- TCF7L1 (transcription factor 7 like 1)
- NTN1 (netrin 1)
- MAD2L1BP (MAD2L1 binding protein)
- USP21 (ubiquitin specific peptidase 21)
- CCL5 (C-C motif chemokine ligand 5)
- PHLDA3 (pleckstrin homology like domain family A member 3)
- HMOX1 (heme oxygenase 1)
- SDHC (succinate dehydrogenase complex subunit C)
- TXN2 (thioredoxin 2)
- CYBA (cytochrome b-245 alpha chain)
- GNG11 (G protein subunit gamma 11)
- S100A4 (S100 calcium binding protein A4)
- HIF1A (hypoxia inducible factor 1 subunit alpha)
- TEAD4 (TEA domain transcription factor 4)
- SHC2 (SHC adaptor protein 2)
- DGAT1 (diacylglycerol O-acyltransferase 1)
- PTCRA (pre T cell antigen receptor alpha)
- MAPK12 (mitogen-activated protein kinase 12)
- SPRY2 (sprouty RTK signaling antagonist 2)
- ADCYAP1R1 (ADCYAP receptor type I)
- CCL4L2 (C-C motif chemokine ligand 4 like 2)
- CDK4 (cyclin dependent kinase 4)
- RPS6KA1 (ribosomal protein S6 kinase A1)
- MPG (N-methylpurine DNA glycosylase)
- RPL27A (ribosomal protein L27a)
- ARF1 (ARF GTPase 1)
- NELFB (negative elongation factor complex member B)
- PLPP1 (phospholipid phosphatase 1)
- LAMA1 (laminin subunit alpha 1)
- COA3 (cytochrome c oxidase assembly factor 3)
- TRIM28 (tripartite motif containing 28)
- HIF1AN (hypoxia inducible factor 1 subunit alpha inhibitor)
- GATA1 (GATA binding protein 1)
- EIF4G3 (eukaryotic translation initiation factor 4 gamma 3)
- VPS37C (VPS37C subunit of ESCRT-I)
- TPK1 (thiamin pyrophosphokinase 1)
- AHCY (adenosylhomocysteinase)
- CCL4L1 (C-C motif chemokine ligand 4 like 1)
- RXRG (retinoid X receptor gamma)
- SOX17 (SRY-box transcription factor 17)
- GPX3 (glutathione peroxidase 3)
- KCNJ3 (potassium inwardly rectifying channel subfamily J member 3)
- RBX1 (ring-box 1)
- TRAF3 (TNF receptor associated factor 3)
- BCL2L1 (BCL2 like 1)
- SEZ6L2 (seizure related 6 homolog like 2)
- BAX (BCL2 associated X, apoptosis regulator)
- TAB1 (TGF-beta activated kinase 1 (MAP3K7) binding protein 1)
- PIN1 (peptidylprolyl cis/trans isomerase, NIMA-interacting 1)
- CCL4 (C-C motif chemokine ligand 4)
- CTNNB1 (catenin beta 1)
- AKR1B1 (aldo-keto reductase family 1 member B)
- ARAF (A-Raf proto-oncogene, serine/threonine kinase)
- ARPC4 (actin related protein 2/3 complex subunit 4)
- MAP3K11 (mitogen-activated protein kinase kinase kinase 11)
- SHC1 (SHC adaptor protein 1)
- ANPEP (alanyl aminopeptidase, membrane)
- SMAD2 (SMAD family member 2)
- HEY1 (hes related family bHLH transcription factor with YRPW motif 1)
- RPIA (ribose 5-phosphate isomerase A)
- NKD2 (NKD inhibitor of Wnt signaling pathway 2)
- IL17C (interleukin 17C)
- MMP15 (matrix metallopeptidase 15)
- MAG (myelin associated glycoprotein)
- HUS1 (HUS1 checkpoint clamp component)
- SLC2A6 (solute carrier family 2 member 6)
- AP2S1 (adaptor related protein complex 2 subunit sigma 1)
- SIPA1 (signal-induced proliferation-associated 1)
- GCLC (glutamate-cysteine ligase catalytic subunit)
- CYP2S1 (cytochrome P450 family 2 subfamily S member 1)
- RAC2 (Rac family small GTPase 2)
- NDUFA3 (NADH:ubiquinone oxidoreductase subunit A3)
- DDOST (dolichyl-diphosphooligosaccharide--protein glycosyltransferase non-catalytic subunit)
- HBB (hemoglobin subunit beta)
- PDE6D (phosphodiesterase 6D)
- WAS (WASP actin nucleation promoting factor)
- POLD1 (DNA polymerase delta 1, catalytic subunit)
- MAP1B (microtubule associated protein 1B)
- SPTAN1 (spectrin alpha, non-erythrocytic 1)
- KLK1 (kallikrein 1)
- VPS16 (VPS16 core subunit of CORVET and HOPS complexes)
- AXIN2 (axin 2)
- P2RY6 (pyrimidinergic receptor P2Y6)
- ERCC5 (ERCC excision repair 5, endonuclease)
- RELA (RELA proto-oncogene, NF-kB subunit)
- JAK3 (Janus kinase 3)
- UBA1 (ubiquitin like modifier activating enzyme 1)
- PMS2 (PMS1 homolog 2, mismatch repair system component)
- IKBKE (inhibitor of nuclear factor kappa B kinase subunit epsilon)
- CASP9 (caspase 9)
- PKN1 (protein kinase N1)
- AXIN1 (axin 1)
- CASP2 (caspase 2)
- ATG10 (autophagy related 10)
- HTR1F (5-hydroxytryptamine receptor 1F)
- WNT10B (Wnt family member 10B)
- COPS7B (COP9 signalosome subunit 7B)
- PI4K2A (phosphatidylinositol 4-kinase type 2 alpha)
- TUBB (tubulin beta class I)
- GNB1 (G protein subunit beta 1)
- SIRT2 (sirtuin 2)
- NPRL3 (NPR3 like, GATOR1 complex subunit)
- NOTCH3 (notch receptor 3)
- HBD (hemoglobin subunit delta)
- POLE4 (DNA polymerase epsilon 4, accessory subunit)
- CPT1C (carnitine palmitoyltransferase 1C)
- RAC1 (Rac family small GTPase 1)
- CDT1 (chromatin licensing and DNA replication factor 1)
- NOS3 (nitric oxide synthase 3)
- SALL1 (spalt like transcription factor 1)
- CSNK2B (casein kinase 2 beta)
- CD14 (CD14 molecule)
- CSNK1D (casein kinase 1 delta)
- NCBP2L (nuclear cap binding protein subunit 2 like)
- RPGRIP1L (RPGRIP1 like)
- SERPINA1 (serpin family A member 1)
- TACR1 (tachykinin receptor 1)
- LIPF (lipase F, gastric type)
- TGFB1 (transforming growth factor beta 1)
- TK1 (thymidine kinase 1)
- ACO2 (aconitase 2)

Gene list: PMC9703992-peerj-10-14124-s003.xlsx-gene Sets Canonical To cub-MTOR MTOR
Study: PMC9703992
